Gene list: PC(18:1(11Z)/14:1(9Z))
Species: Homo sapiens
Database: Harmonizome dataset HMDB Metabolites of Enzymes
Link: http://www.hmdb.ca/metabolites/HMDB08065
Set type: metabolite
Association: protein-metabolite associations by manual literature curation
Measurement: association by literature curation

Genes (77):
- ABCB4 (ATP binding cassette subfamily B member 4)
- APOA5 (apolipoprotein A5)
- ARFGAP1 (ARF GTPase activating protein 1)
- ATP10A (ATPase phospholipid transporting 10A (putative))
- ATP10B (ATPase phospholipid transporting 10B (putative))
- ATP10D (ATPase phospholipid transporting 10D (putative))
- ATP11A (ATPase phospholipid transporting 11A)
- ATP11B (ATPase phospholipid transporting 11B (putative))
- ATP11C (ATPase phospholipid transporting 11C (ATP11C blood group))
- ATP8A1 (ATPase phospholipid transporting 8A1)
- ATP8A2 (ATPase phospholipid transporting 8A2)
- ATP8B1 (ATPase phospholipid transporting 8B1)
- ATP8B2 (ATPase phospholipid transporting 8B2)
- ATP8B3 (ATPase phospholipid transporting 8B3)
- ATP8B4 (ATPase phospholipid transporting 8B4 (putative))
- ATP9A (ATPase phospholipid transporting 9A)
- BDH1 (3-hydroxybutyrate dehydrogenase 1)
- CEPT1 (choline/ethanolamine phosphotransferase 1)
- CHKA (choline kinase alpha)
- CHPT1 (choline phosphotransferase 1)
- CLC (Charcot-Leyden crystal galectin)
- LCAT (lecithin-cholesterol acyltransferase)
- LPCAT1 (lysophosphatidylcholine acyltransferase 1)
- LPCAT2 (lysophosphatidylcholine acyltransferase 2)
- LPCAT3 (lysophosphatidylcholine acyltransferase 3)
- LRAT (lecithin retinol acyltransferase)
- LYPLA1 (lysophospholipase 1)
- LYPLA2 (lysophospholipase 2)
- MOGAT2 (monoacylglycerol O-acyltransferase 2)
- PCTP (phosphatidylcholine transfer protein)
- PCYT1A (phosphate cytidylyltransferase 1A, choline)
- PCYT1B (phosphate cytidylyltransferase 1B, choline)
- PEBP1 (phosphatidylethanolamine binding protein 1)
- PEBP4 (phosphatidylethanolamine binding protein 4)
- PEMT (phosphatidylethanolamine N-methyltransferase)
- PITPNA (phosphatidylinositol transfer protein alpha)
- PITPNB (phosphatidylinositol transfer protein beta)
- PITPNM1 (phosphatidylinositol transfer protein membrane associated 1)
- PITPNM2 (phosphatidylinositol transfer protein membrane associated 2)
- PITPNM3 (PITPNM family member 3)
- PLA2G10 (phospholipase A2 group X)
- PLA2G12A (phospholipase A2 group XIIA)
- PLA2G12B (phospholipase A2 group XIIB)
- PLA2G15 (phospholipase A2 group XV)
- PLA2G1B (phospholipase A2 group IB)
- PLA2G2A (phospholipase A2 group IIA)
- PLA2G2C (phospholipase A2 group IIC)
- PLA2G2D (phospholipase A2 group IID)
- PLA2G2E (phospholipase A2 group IIE)
- PLA2G2F (phospholipase A2 group IIF)
- PLA2G3 (phospholipase A2 group III)
- PLA2G4A (phospholipase A2 group IVA)
- PLA2G4B (phospholipase A2 group IVB)
- PLA2G4C (phospholipase A2 group IVC)
- PLA2G4D (phospholipase A2 group IVD)
- PLA2G4E (phospholipase A2 group IVE)
- PLA2G4F (phospholipase A2 group IVF)
- PLA2G5 (phospholipase A2 group V)
- PLA2G6 (phospholipase A2 group VI)
- PLB1 (phospholipase B1)
- PLCD3 (phospholipase C delta 3)
- PLD1 (phospholipase D1)
- PLD2 (phospholipase D2)
- PLD3 (phospholipase D family member 3)
- PLD4 (phospholipase D family member 4)
- PLD6 (phospholipase D family member 6)
- PLSCR1 (phospholipid scramblase 1)
- PLSCR2 (phospholipid scramblase 2)
- PLSCR3 (phospholipid scramblase 3)
- PLSCR4 (phospholipid scramblase 4)
- PLSCR5 (phospholipid scramblase family member 5)
- PLTP (phospholipid transfer protein)
- PNPLA6 (patatin like domain 6, lysophospholipase)
- PTDSS1 (phosphatidylserine synthase 1)
- SCGB1A1 (secretoglobin family 1A member 1)
- SGMS1 (sphingomyelin synthase 1)
- SGMS2 (sphingomyelin synthase 2)
